# XAB2

Organism: Homo sapiens
Source: Harmonizome dataset Pathway Commons Protein-Protein Interactions
Set type: interacting protein
Association: protein-protein associations from low-throughput or high-throughput protein-protein interaction data
Measurement: association by data aggregation

XPA binding protein 2.  (NCBI Entrez Gene Database, 56949)

Genes (532):
AAR2 ACIN1 ACLY ADNP AGPS AIFM1 AIMP1 AIMP2 AKAP8 AKAP8L ALYREF ANXA2 AQR ARHGEF2 ATAD2 ATG2B ATP2A3 BAG2 BAZ1B BCAS2 BCLAF1 BDH1 BUD31 C1QBP C9orf78
CACHD1 CAD CALU CAMK2G CAPRIN1 CASC3 CCAR1 CCDC12 CCDC9 CCT3 CCT4 CD2BP2 CDC40 CDC5L CDKN2AIP CEBPZ CELF1 CELF2 CHTOP CIRBP CKAP5 CLPB CNBP CPSF1 CPSF2
CPSF6 CPSF7 CPT1A CRNKL1 CSDE1 CSH2 CSTF3 CTNNB1 CUL3 CWC15 CWC22 CWF19L1 DAP3 DARS1 DAZAP1 DBR1 DCXR DDX1 DDX17 DDX20 DDX21 DDX23 DDX27 DDX39A DDX39B
DDX3X DDX5 DDX6 DECR1 DHX15 DHX16 DHX35 DHX38 DHX8 DHX9 DICER1 DIS3 DKC1 DNAJA1 DNAJA2 DNAJA3 DNAJB11 DNAJB2 DNAJB6 DNTTIP2 EAPP EBNA1BP2 ECD EEF1E1 EFTUD2
EIF3A EIF3B EIF3C EIF3D EIF3E EIF3F EIF3G EIF3H EIF3I EIF3K EIF3L EIF3M EIF4A3 EIF4B EIF4G1 EIF4H ELAVL1 EMG1 EPRS1 ERCC6 ERCC8 ERH ERLIN2 ETV5 EWSR1
FCF1 FGFBP1 FMR1 FUBP1 FUBP3 FUS FXR1 FYTTD1 G3BP1 G3BP2 GAPDH GCFC2 GCN1 GEMIN2 GEMIN4 GEMIN5 GFAP GLIS2 GPSM2 GTF2I GTPBP10 H1-10 H1-2 H1-5 H2AC1
H2AC7 H2BC7 H3-4 H3C2 H4C6 HDAC11 HDLBP HEATR1 HHIP HJURP HNRNPA0 HNRNPA1 HNRNPA2B1 HNRNPA3 HNRNPAB HNRNPC HNRNPD HNRNPDL HNRNPF HNRNPH1 HNRNPH2 HNRNPH3 HNRNPK HNRNPL HNRNPLL
HNRNPM HNRNPR HNRNPU HNRNPUL1 HOMER1 HOMER3 HPSE HSD17B12 HSD17B4 HSPA1B HSPA8 HSPA9 HUWE1 IARS1 IGF2BP2 IGF2BP3 IK IKZF1 ILF2 ILF3 ISY1 KARS1 KCNAB1 KCNAB2 KDM1A
KHDRBS1 KHSRP KIFC1 KPNA2 KRT1 KRT14 KRT16 KRT9 LARP1 LARP4B LARS1 LDHA LRPPRC LSM12 LSM14A LSM2 LSM3 LSM4 LSM6 LSM7 MAGOH MAGOHB MAIP1 MAP1S MAP4
MARK2 MARK3 MARS1 MATR3 MCCC2 MDN1 MLF2 MPO MRM1 MRPL16 MRPS12 MRPS23 MRPS7 MSH2 MSH6 MTDH MTHFD1L MTREX MYCBP2 NAA38 NCDN NDUFA10 NONO NOP16 NOP2
NOP56 NUCLEOLIN NUDT21 NUP133 NUP153 NUP85 NUP93 NUP98 NXF1 OBI1 PABPC1 PABPC4 PABPN1 PARN PARP1 PATL1 PAXBP1 PCBP1 PCBP2 PDCD11 PES1 PGAM5 PHF3 PHIP PLRG1
PML PNN PNO1 POLD1 POLD2 POLD3 POLDIP3 POLR2A POLR2B POLR2C POLR2D POLR2E POLR2F POLR2G POLR2H POLR2I POLR2J POLR2K POLR2L PPAN PPIE PPIH PPIL1 PPP6R1 PPP6R3
PRKDC PRMT1 PRP4K PRPF19 PRPF31 PRPF6 PRPF8 PRRC2A PRRC2C PSPC1 PTBP1 PTBP3 PUF60 PYM1 QARS RALY RARS1 RASAL3 RAVER1 RB1 RBFOX2 RBM10 RBM12B-AS1 RBM14 RBM15
RBM22 RBM26 RBM27 RBM28 RBM3 RBM34 RBM39 RBM42 RBM8A RBMX RCN1 RCN2 RCOR2 RECQL RFC4 RIF1 RNF2 RNMT RNPS1 RPA1 RPL10 RPL13 RPL13A RPL15 RPL17
RPL18 RPL19 RPL21 RPL22 RPL23 RPL23A RPL24 RPL26 RPL26L1 RPL27A RPL28 RPL3 RPL31 RPL32 RPL35 RPL36A RPL37 RPL38 RPL4 RPL5 RPL6 RPL7 RPL7A RPL8 RPS10
RPS11 RPS12 RPS13 RPS14 RPS15A RPS17 RPS18 RPS19BP1 RPS2 RPS21 RPS23 RPS24 RPS25 RPS26 RPS27 RPS28 RPS29 RPS3 RPS3A RPS4X RPS6 RPS7 RPS8 RPS9 RPSA
RRP12 RSRC1 RTCA RTCB RTRAF RUNX1 RUVBL1 RUVBL2 SAAL1 SAP18 SART1 SCAF1 SCAF11 SEC16A SERBP1 SF3A1 SF3B1 SF3B2 SF3B3 SFPQ SHMT2 SIRT7 SLC25A42 SLC25A5 SLIRP
SMAD9 SMARCAL1 SMC1A SMC3 SMC4 SMN2 SND1 SNRNP200 SNRNP27 SNRNP40 SNRNP70 SNRPA1 SNRPB SNRPB2 SNRPD1 SNRPD2 SNRPD3 SNRPE SNRPG SNU13 SNW1 SON SPECC1L SREK1 SRP14
SRP9 SRRM1 SRRM2 SRSF1 SRSF10 SRSF11 SRSF12 SRSF2 SRSF3 SRSF4 SRSF6 SRSF7 SRSF8 SRSF9 SSB SSBP1 STAG1 STRAP SUB1 SUGT1 SUMO2 SUZ12 SYF2 SYMPK SYNCRIP
SYNE2 TADA2A TAF15 TARDBP TFIP11 THRAP3 TIA1 TIAL1 TOE1 TRA2A TRA2B TRIM25 TRMT112 TRMT6 TRMT61A TSSC4 TTC27 TTF2 TUBA1B TUBB TXN U2AF1 U2AF2 UBA52 UBAP2L
UBC UBR5 USP10 USP39 UTP14A UTP18 UTP4 UTP6 VIM WDR33 WDR36 WDR74 WNK1 WRNIP1 WWOX XPA XRCC5 XRCC6 XRN2 YBX1 YBX2 YBX3 YLPM1 YTHDC1 YTHDF2
ZC3H11A ZC3H13 ZC3H14 ZFR ZMYM2 ZNF326 ZNHIT2

Link: http://www.ncbi.nlm.nih.gov/gene/56949
